Organism: Rattus norvegicus
Source: miRDB v6.0
Method: targets predicted by MirTarget, scored from 50 to 100; a score above 80 is most likely real

Predicted targets, score 80 to 90 (80):
Trpc3, Six1, Hipk1, Gpc5, Ebf1, Cyp4a8, Slitrk5, Sos2, Sox17, Nans, Rap2c, Slc39a9, Tmem41b, Sptlc2, Adamts12, Zc3h6, Errfi1, Eif2a, Tnfsf9, Cd93, Slc25a54, Fchsd1, Pank3, Fgl2, Spag9,
Hsd3b3, Neto1, Rp2, Enpp4, Slit2, Tiprl, Dr1, Proser1, Zfp644, Arid4a, Lmtk2, Tor1aip2, Ift70b, Papolg, Igf1, Dusp19, Slc30a7, Wdr26, Kdsr, Brinp3, Usp26, Glal, Glra2, Hacl1, Exoc2,
Zbtb11, Tmem168, Ggnbp2, Cbln4, Slc25a17, Arel1, Rbfox1, Dipk2a, Man2a1, Apln, Atmin, Arhgap8, Elavl2, Amigo2, Dnajb13, Gabra1, Copb1, Camkk1, Alas1, Sipa1l3, Mprip, Mier1, Bpnt2, Haus1, Cacnb4,
Pam, Lman2l, Plekha8, Ppp4r3b, Hdip1

Predicted targets, score 90 to 100 (47):
- Adgrg1 (adhesion G protein-coupled receptor G1)
- Akap11 (A-kinase anchoring protein 11)
- B4galt6 (beta-1,4-galactosyltransferase 6)
- Baiap2l1 (BAR/IMD domain containing adaptor protein 2 like 1)
- Bhlhe22 (basic helix-loop-helix family, member e22)
- Bmp3 (bone morphogenetic protein 3)
- Bnc2 (basonuclin zinc finger protein 2)
- Cep104 (centrosomal protein 104)
- Cldnd1 (claudin domain containing 1)
- Clta (clathrin, light chain A)
- Crebrf (CREB3 regulatory factor)
- Crppa (CDP-L-ribitol pyrophosphorylase A)
- Dag1 (dystroglycan 1)
- Dstyk (dual serine/threonine and tyrosine protein kinase)
- Enpep (glutamyl aminopeptidase)
- Fem1c (fem-1 homolog C)
- Grk5 (G protein-coupled receptor kinase 5)
- Hmcn1 (hemicentin 1)
- Il13ra1 (interleukin 13 receptor subunit alpha 1)
- Ing2 (inhibitor of growth family, member 2)
- Ipmk (inositol polyphosphate multikinase)
- Lbh (LBH regulator of WNT signaling pathway)
- Map2k1 (mitogen activated protein kinase kinase 1)
- Mapkapk2 (MAPK activated protein kinase 2)
- Mapre3 (microtubule-associated protein, RP/EB family, member 3)
- Mgat4a (alpha-1,3-mannosyl-glycoprotein 4-beta-N-acetylglucosaminyltransferase A)
- Mgat4c (MGAT4 family, member C)
- Myef2 (myelin expression factor 2)
- Mylip (myosin regulatory light chain interacting protein)
- Nkiras1 (NFKB inhibitor interacting Ras-like 1)
- Nr1d2 (nuclear receptor subfamily 1, group D, member 2)
- Pcdh9 (protocadherin 9)
- Pcmtd1 (protein-L-isoaspartate (D-aspartate) O-methyltransferase domain containing 1)
- Pola1 (DNA polymerase alpha 1, catalytic subunit)
- Polr1f (RNA polymerase I subunit F)
- Ppm1d (protein phosphatase, Mg2+/Mn2+ dependent, 1D)
- Rce1 (Ras converting CAAX endopeptidase 1)
- Snap25 (synaptosome associated protein 25)
- Spast (spastin)
- St13 (ST13, Hsp70 interacting protein)
- Syt2 (synaptotagmin 2)
- Tmem65 (transmembrane protein 65)
- Tpm1 (tropomyosin 1)
- Tram1 (translocation associated membrane protein 1)
- Usp33 (ubiquitin specific peptidase 33)
- Ythdf2 (YTH N6-methyladenosine RNA binding protein F2)
- Zfhx4 (zinc finger homeobox 4)

microRNA: rno-miR-743b-3p
